GO term: phospholipase D-activating G protein-coupled receptor signaling pathway
Species: Homo sapiens
Database: Gene Ontology annotations
Description: A G protein-coupled receptor signaling pathway in which the signal is transmitted via the activation of phospholipase D (PLD) and a subsequent increase in the intracellular concentration of phosphatidic acid (PA).
Identifier: GO:0031583
Synonyms: G-protein signalling, phospholipase D activating pathway; phospholipase D-activating G-protein coupled receptor signaling pathway
Parent terms: is a G protein-coupled receptor signaling pathway
Aspect: biological process
Evidence codes: IDA direct assay

Genes annotated directly (2):
- CCL5 (C-C motif chemokine ligand 5): involved in, IDA PMID:9469451
- APP (amyloid beta precursor protein): acts upstream of positive effect, IDA (occurs in microglial cell; positively regulates ERK1 and ERK2 cascade; occurs in astrocyte; positively regulates ERK1 and ERK2 cascade) PMID:18723082
